Organism: Homo sapiens
Source: Rat Genome Database Pathway Ontology annotations
Evidence codes: EXP inferred from experiment; IEA electronic annotation; ISO sequence orthology

Genes annotated directly (4):
- BCAT2 (branched chain amino acid transaminase 2): IEA from KEGG; ISO PMID:11733007
- BCKDK (branched chain keto acid dehydrogenase kinase): ISO PMID:19858196
- GLUD1 (glutamate dehydrogenase 1): ISO PMID:19858196
- PC (pyruvate carboxylase): ISO PMID:19858196

Genes annotated directly: EXP from SMPDB; IEA from KEGG (30):
ABAT, ACAA2, ACAD8, ACADM, ACADS, ACADSB, ACAT1, ALDH2, ALDH6A1, AOX1, AUH, BCAT1, BCKDHA, BCKDHB, DBT, DLD, ECHS1, HIBADH, HIBCH, HMGCL, HMGCS2, HSD17B10, IVD, MCCC1, MCCC2,
MCEE, MMUT, OXCT1, PCCA, PCCB

Genes annotated directly: IEA from KEGG (13):
- OXCT2 (3-oxoacid CoA-transferase 2)
- ACAA1 (acetyl-CoA acyltransferase 1)
- HADH (hydroxyacyl-CoA dehydrogenase)
- ALDH1B1 (aldehyde dehydrogenase 1 family member B1)
- ALDH9A1 (aldehyde dehydrogenase 9 family member A1)
- EHHADH (enoyl-CoA hydratase and 3-hydroxyacyl CoA dehydrogenase)
- HADHA (hydroxyacyl-CoA dehydrogenase trifunctional multienzyme complex subunit alpha)
- HMGCS1 (3-hydroxy-3-methylglutaryl-CoA synthase 1)
- HADHB (hydroxyacyl-CoA dehydrogenase trifunctional multienzyme complex subunit beta)
- ACAT2 (acetyl-CoA acetyltransferase 2)
- ALDH3A2 (aldehyde dehydrogenase 3 family member A2)
- ALDH7A1 (aldehyde dehydrogenase 7 family member A1)
- IL4I1 (interleukin 4 induced 1)

Pathway: valine, leucine and isoleucine degradation pathway
Those metabolic reactions involved in the degradation of valine, leucine and isoleucine - the three dietary-essential branched amino acids.
Identifier: PW:0000071
Parent terms: is a amino acid metabolic pathway (KEGG)
